Yaba monkey tumor virus IL-18 binding protein
Homo sapiens, Enrichr library Virus-Host PPI P-HIPSTer 2020

Set type: human proteins that interact, or are predicted to interact, with a virus or viral protein
Resource: http://phipster.org/

Genes (23):
- CSNK2A1 (casein kinase 2 alpha 1)
- VARS1 (valyl-tRNA synthetase 1)
- PFAS (phosphoribosylformylglycinamidine synthase)
- TRIB3 (tribbles pseudokinase 3)
- GSK3B (glycogen synthase kinase 3 beta)
- ESR1 (estrogen receptor 1)
- RAD23B (RAD23 nucleotide excision repair protein B)
- SRPK2 (SRSF protein kinase 2)
- BRCA1 (BRCA1 DNA repair associated)
- DIAPH1 (diaphanous related formin 1)
- EGFR (epidermal growth factor receptor)
- STAT3 (signal transducer and activator of transcription 3)
- ARHGEF4 (Rho guanine nucleotide exchange factor 4)
- EZR (ezrin)
- CDK2 (cyclin dependent kinase 2)
- CD8A (CD8 subunit alpha)
- SRC (SRC proto-oncogene, non-receptor tyrosine kinase)
- BAG3 (BAG cochaperone 3)
- STAT1 (signal transducer and activator of transcription 1)
- YLPM1 (YLP motif containing 1)
- FMNL1 (formin like 1)
- GRB2 (growth factor receptor bound protein 2)
- FASLG (Fas ligand)
